Organism: Homo sapiens
Source: ChEA3 tissue library, colon
Content: genes co-expressed with the factor in samples of this tissue

Co-expressed genes (300):
ZNF26, HELB, SLC35E3, RPS6KA5, ZNF850, ZNF527, ZBTB8B, WDR31, ZBTB8A, AGO3, RP11-307A17.2, TMEM192, ZNF554, SAG, ZNF793, ASB3, ATXN3, FAM228B, ZNF506, TMEM212, WTIP, CFAP97D1, CA5A, TRIM72, ZNF431,
ADAMTSL3, WDPCP, KIAA1328, HNRNPA1P54, ZNF562, ZNF713, ZNF426, MPV17L, MTO1, MYLK3, SSTR2, GABPB2, ZNF445, AC110926.4, NPFFR1, PGBD4, TRIM73, ZNF891, ZNF766, ZNF383, FAM227A, INTU, CCDC125, CCDC122, ZNF382,
ZSCAN30, RAD51D, KCNB1, TSPAN10, XPNPEP3, RNF115, ZNF665, KYNU, CYB5R5, SHISA9, MLANA, CRX, CFAP74, NANOG, ZNF347, NEDD4, PKD1L2, TMEM45A, TTC7B, MAB21L3, METTL21A, TCF23, C5AR2, CLN5, P2RX5-TAX1BP3,
USP8, LRCH3, SLC36A2, OLA1P3, RP11-586D19.1, RP11-169L17.3, ATP6V0A2, ODF2L, ADGRD2, RILPL1, FTO, FAM153CP, SCD5, FAM221A, CA5B, FRK, ZNF765, FAM241A, SFXN2, CACNA1A, LYRM4, YIPF4, LIN28A, C15orf40, ZNF70,
STK33, MORC4, HTN1, IRGQ, C2orf81, CTD-2521M24.4, RPAP2, DENND2C, ZFP14, HTN3, CSPG4P12, LRRC57, RIPPLY3, MCF2L2, KLRD1, SFT2D2, MIPOL1, ZNF788P, CACNG8, AL023806.1, CNKSR3, KIF6, ZNF419, CEACAM22P, CYSLTR1,
ASTN2, ZNF667, GPALPP1, CIMIP5, SLC27A5, AS3MT, NME7, DNAL1, ZNF726, KCNG4, ZNF101, SCAI, RHD, MORN3, SCAND2P, TYW5, ORC4, PCDHGA6, TMEM116, ZNF670-ZNF695, KAT7, SMAD2, TRUB2, DNAAF1, NRDE2,
CYP4F8, SVOP, ACBD7, KIAA2012, KPNA5, RPP14, CFAP54, SLC4A5, FBXO48, CYP3A43, FRRS1L, ZNF774, OR7D2, NKAP, ZNF791, AP1M1, KIR3DX1, CYP1A2, CCDC144A, CCDC30, FUT8, KCNJ6, ARL10, SEC14L6, GRAMD4P3,
EYS, RILPL2, HNRNPA1P40, OPA3, XRCC2, TERB1, ATP9B, ADAM32, YWHAQP5, TRMT9B, UNC80, ORAI2, HYPK, RP11-74M13.4, TAF8, GALR1, TCTN1, GTF2IRD2, RP5-1000K24.2, RNFT2, SLC4A8, DMC1, AP4S1, TRIM41, MTRFR,
LCLAT1, RP11-570L14.1, ICA1L, ZNF843, KCNA7, SOD2, PLEKHA5, CCL16, RP4-701O16.5, PCDHGA8, GPR82, POU5F2, LYRM7, AACS, USP49, CFAP92, PLEKHD1, ZNF268, LDHAL6CP, SLC26A8, CFAP251, RP11-124D2.7, IMPG2, GEMIN6, C12orf76,
MAS1, CA6, CEP89, TMEM182, GOLGA6L22, GFOD2, CFAP107, RP1L1, ZNF716, RP11-624J6.2, METTL8, STAC2, C8orf34, SLC7A14, FGF13, PCDHA4, SV2B, TOGARAM2, DRC8, ZNF37BP, CFLAR, CEP43, ZNF490, RP11-77H9.1, TMEM78,
WHAMMP3, SLC19A4P, ZNF557, ZNF674, PDE6A, RBM22P2, FLG2, ZNF99, DNAJC10, IGHVII-30-43, ZNF621, ZDHHC15, ARSG, SRD5A1, MYCBPAP, ABCA13, CHST12, TNFRSF9, FBXL20, MDM4, DAND5, CTC-281F24.3, ZNF225, SRGAP1, RP1-34L19.1,
AC111200.2, CFAP221, RP11-10O17.1, PLA2G2C, RP11-231P20.2, SCLY, TEX9, ZFP42, DNTTIP2, PXMP4, KCNJ14, C2orf92, CCDC38, ZNF675, VWA5B1, PUS7L, USP33, ANKLE2, RP11-47I22.4, KIN, YAF2, CTC-539A10.7, EFCAB12, CYP27C1, NIFKP4

Transcription factor: ZNF8 (zinc finger protein 8)
